Set: hexachlorophene CTD 00006092
Species: Homo sapiens
Database: Enrichr library DSigDB
Set type: genes related to a drug: targets, kinase assay hits, perturbation signatures and literature links
Resource: http://tanlab.ucdenver.edu/DSigDB/DSigDBv1.0/

Genes (92):
ADAM10, ADRB2, ALOX15, ALOX15B, AR, ATG4B, BAZ2B, CACNA1H, CASP1, CASP6, CCND1, CFTR, CTNNB1, CYP19A1, CYP3A4, DRD1, EIF4G1, EIF4H, ESR1, ESR2, FASN, GALK1, GMNN, GSTA3, GSTP1,
GZMB, HCRTR1, HPGD, HSD17B10, HSP90AA1, HSPA1A, HSPA1B, HSPA8, HSPB1, HTT, IDH1, KAT2A, KCNQ1, KDM4A, KLF5, MAPT, MC4R, MCL1, MDM2, MDM4, MITF, MRGPRX1, MYC, NFE2L2, NFKB1,
NLRP1, NLRP3, NOD1, NPY1R, NPY2R, NR2E3, PABPC1, PAFAH2, PAX8, PLA2G1B, PLA2G7, PLK1, POLB, POLH, PPARD, PPARG, PPME1, PPP1CA, PRKN, PRNP, PTGER2, SAE1, SIAH1, SLC12A5, SLC5A7,
SLC6A3, SMAD3, STAT1, STAT3, STK33, SUMO1, SUMO2, TDP1, THRB, TSHR, UBA2, UBE2I, USP1, USP2, VCP, VDR, WNT3A
